# PDPK1 (3-phosphoinositide dependent protein kinase 1)

Organism: Homo sapiens
Source: KEA3, HIPPIE library
Content: binding partners from HIPPIE

Interacting proteins (102):
- POLDIP2 (DNA polymerase delta interacting protein 2)
- PKM (pyruvate kinase M1/2)
- LUC7L2 (LUC7 like 2, pre-mRNA splicing factor)
- PDK1 (pyruvate dehydrogenase kinase 1)
- IRS1 (insulin receptor substrate 1)
- SRC (SRC proto-oncogene, non-receptor tyrosine kinase)
- CBLB (Cbl proto-oncogene B)
- PIK3R3 (phosphoinositide-3-kinase regulatory subunit 3)
- PRSS23 (serine protease 23)
- BCL2L1 (BCL2 like 1)
- WDR5 (WD repeat domain 5)
- PTPN22 (protein tyrosine phosphatase non-receptor type 22)
- AKT3 (AKT serine/threonine kinase 3)
- DDIT4 (DNA damage inducible transcript 4)
- SRPK1 (SRSF protein kinase 1)
- MAPK8 (mitogen-activated protein kinase 8)
- PRKCQ (protein kinase C theta)
- ZNF133 (zinc finger protein 133)
- SGK1 (serum/glucocorticoid regulated kinase 1)
- CDR2 (cerebellar degeneration related protein 2)
- RPS6KA3 (ribosomal protein S6 kinase A3)
- RPS6KB1 (ribosomal protein S6 kinase B1)
- PIK3CD (phosphatidylinositol-4,5-bisphosphate 3-kinase catalytic subunit delta)
- PRKCZ (protein kinase C zeta)
- PNO1 (partner of NOB1 homolog)
- ADAM17 (ADAM metallopeptidase domain 17)
- RPS6KB2 (ribosomal protein S6 kinase B2)
- XPO7 (exportin 7)
- PXN (paxillin)
- SBF1 (SET binding factor 1)
- MAP3K7 (mitogen-activated protein kinase kinase kinase 7)
- ZC3HC1 (zinc finger C3HC-type containing 1)
- PTPRJ (protein tyrosine phosphatase receptor type J)
- PNN (pinin, desmosome associated protein)
- SMARCB1 (SWI/SNF related BAF chromatin remodeling complex subunit B1)
- PEA15 (proliferation and apoptosis adaptor protein 15)
- PTPRB (protein tyrosine phosphatase receptor type B)
- PKN2 (protein kinase N2)
- NHERF2 (NHERF family PDZ scaffold protein 2)
- SND1 (staphylococcal nuclease and tudor domain containing 1)
- PIK3CA (phosphatidylinositol-4,5-bisphosphate 3-kinase catalytic subunit alpha)
- PIK3CB (phosphatidylinositol-4,5-bisphosphate 3-kinase catalytic subunit beta)
- XPO1 (exportin 1)
- PIK3CG (phosphatidylinositol-4,5-bisphosphate 3-kinase catalytic subunit gamma)
- SGK3 (serum/glucocorticoid regulated kinase family member 3)
- HSPA8 (heat shock protein family A (Hsp70) member 8)
- YWHAQ (tyrosine 3-monooxygenase/tryptophan 5-monooxygenase activation protein theta)
- PTPN12 (protein tyrosine phosphatase non-receptor type 12)
- PHAX (phosphorylated adaptor for RNA export)
- YWHAH (tyrosine 3-monooxygenase/tryptophan 5-monooxygenase activation protein eta)
- PRKCB (protein kinase C beta)
- APP (amyloid beta precursor protein)
- TCAP (titin-cap)
- PKN1 (protein kinase N1)
- ILK (integrin linked kinase)
- SOCS3 (suppressor of cytokine signaling 3)
- ULK1 (unc-51 like autophagy activating kinase 1)
- FAM199X (family with sequence similarity 199, X-linked)
- AKT2 (AKT serine/threonine kinase 2)
- BLMH (bleomycin hydrolase)
- AKTIP (AKT interacting protein)
- APBB3 (amyloid beta precursor protein binding family B member 3)
- PRKCE (protein kinase C epsilon)
- AKT1 (AKT serine/threonine kinase 1)
- CPA4 (carboxypeptidase A4)
- SCRN2 (secernin 2)
- PDPK1 (3-phosphoinositide dependent protein kinase 1)
- RALGDS (ral guanine nucleotide dissociation stimulator)
- COL3A1 (collagen type III alpha 1 chain)
- PRKCD (protein kinase C delta)
- SDC2 (syndecan 2)
- XRCC6 (X-ray repair cross complementing 6)
- PRKCI (protein kinase C iota)
- PRKACA (protein kinase cAMP-activated catalytic subunit alpha)
- ZDHHC17 (zDHHC palmitoyltransferase 17)
- PTK2B (protein tyrosine kinase 2 beta)
- PIK3R2 (phosphoinositide-3-kinase regulatory subunit 2)
- G3BP1 (G3BP stress granule assembly factor 1)
- GIT1 (GIT ArfGAP 1)
- IGHG1 (immunoglobulin heavy constant gamma 1 (G1m marker))
- PIK3R1 (phosphoinositide-3-kinase regulatory subunit 1)
- SGK2 (serum/glucocorticoid regulated kinase 2)
- PTPRG (protein tyrosine phosphatase receptor type G)
- STRAP (serine/threonine kinase receptor associated protein)
- TBL2 (transducin beta like 2)
- ITGB3 (integrin subunit beta 3)
- MTOR (mechanistic target of rapamycin kinase)
- PA2G4 (proliferation-associated 2G4)
- CDC37 (cell division cycle 37, HSP90 cochaperone)
- RXRG (retinoid X receptor gamma)
- MVP (major vault protein)
- PTPRC (protein tyrosine phosphatase receptor type C)
- AKR1C3 (aldo-keto reductase family 1 member C3)
- PTPRK (protein tyrosine phosphatase receptor type K)
- PAK1 (p21 (RAC1) activated kinase 1)
- PPP2R2B (protein phosphatase 2 regulatory subunit Bbeta)
- CSK (C-terminal Src kinase)
- SERPINA4 (serpin family A member 4)
- CDAN1 (codanin 1)
- CARD11 (caspase recruitment domain family member 11)
- PTPRO (protein tyrosine phosphatase receptor type O)
- HSP90AA1 (heat shock protein 90 alpha family class A member 1)
